Organism: Arabidopsis thaliana
Source: Gene Ontology annotations
Aspect: cellular component
Evidence codes: IDA direct assay

Genes annotated directly (1):
- AT3G01015 (TPX2 (targeting protein for Xklp2) protein family): colocalizes with, IDA PMID:29167353

Further genes annotated to more specific terms (8):
- AT1G21810 (filament-like protein (DUF869))
- AT3G05270 (filament-like protein (DUF869))
- CSI1 (binding protein)
- EB1a
- EB1B (end binding protein 1B)
- EB1C (end binding protein 1C)
- EMB2804 (tubulin folding cofactor B)
- MOR1 (ARM repeat superfamily protein)

GO term: microtubule end
Any end of a microtubule. Microtubule ends differ in that the so-called microtubule plus-end is the one that preferentially grows by polymerization, with respect to the minus-end.
Identifier: GO:1990752
Parent terms: is a cellular anatomical structure; part of microtubule
Child terms with annotated genes: microtubule plus-end (7); microtubule minus-end (1)
